# peroxisome (GO:0005777)

Organism: Rattus norvegicus
Source: miEAA, GO Annotations indirect mature

microRNAs (14):
- rno-let-7b-5p
- rno-miR-378a-5p
- rno-miR-92a-3p
- rno-miR-129-5p
- rno-let-7c-5p
- rno-let-7d-3p
- rno-miR-382-5p
- rno-miR-320-3p
- rno-miR-223-3p
- rno-let-7i-5p
- rno-miR-185-5p
- rno-let-7a-5p
- rno-miR-138-5p
- rno-miR-1-3p
